Organism: Homo sapiens
Source: Harmonizome dataset COMPARTMENTS Text-mining Protein Localization Evidence Scores
Set type: cellular component
Association: protein-cellular component associations from automated text-mining of biomedical literature
Measurement: association by text-mining

Genes (18):
SECISBP2L TTBK2 KIF11 TPR LMNB2 DCTN2 TTN LMNB1 MYL12A NEB NUMA1 RAC2 MAPK3 DCTN1 H2AX DES LDLR CDKN2A

Set: spindle matrix
A proteinaceous, nuclear-derived structure that embeds the microtubule spindle apparatus from pole to pole in a microtubule-independent manner during mitosis. (Gene Ontology, GO_1990047)
